Gene list: Trachoma
Species: Homo sapiens
Database: Enrichr library Rare Diseases AutoRIF ARCHS4 Predictions
Set type: genes associated with a disease
Resource: https://amp.pharm.mssm.edu/geneshot/

Genes (200):
CTSD, GAK, ARHGAP27, SQOR, CHMP4B, VASP, LILRB3, SLC15A3, GPR84, GRN, IL13RA1, LGALS9, FCGRT, ZC3H12A, PLEKHO2, CD4, CHST11, FLVCR2, PIK3R5, TOM1, STAT6, CTSH, LITAF, RAPGEF1, TNF,
ARAP1, MVP, SECTM1, PIK3AP1, TNIP1, SRC, MAP2K3, IRAK2, SH3BP1, OSCAR, MYO9B, RAB35, EMILIN2, LILRB1, NPL, SIGLEC1, HLA-A, PTAFR, CD163, SPHK1, SLC43A2, MX2, STXBP2, THEMIS2, FCER1G,
TCIRG1, ELF4, PLEKHO1, LAMP1, LAPTM5, RPS6KA1, LILRA6, SOD2, AMPD3, IFI30, CXCL3, ICAM1, STK40, TMBIM1, PARP12, TAP1, EHBP1L1, CD14, RNF19B, TYROBP, RAB20, CTSZ, ABCD1, PFKFB3, NCF2,
FERMT3, MAN2B1, SOCS3, FTL, NFKB2, ANXA11, LILRB4, IRF5, SLC2A6, GRINA, IL1RN, CCR1, MMP19, GNAI2, CYTH4, UNC93B1, TYMP, NADK, SLAMF7, PRKCD, PILRA, GMIP, SPI1, GRAMD1A, CYBA,
TLR2, RAB5C, LACTB, OGFR, CD274, SUSD6, PIM3, AOAH, CLEC4E, SIRPA, SLC7A7, RELB, TMEM127, LRP10, PTPN1, HELZ2, AQP9, CTSS, C1QC, TRIM25, FGR, ELL, MSC, PTGS2, HCK,
FURIN, CASP5, FMNL1, BCL3, DHX58, NFKBIE, LYN, ACSL1, TRAF1, EFHD2, RHOG, NOD2, PARP10, ADGRE2, CSF1R, NINJ1, LCP2, FOSL2, CCR5, ARRB2, CSF2RB, MAPKAPK2, PSAP, SIGLEC9, HCLS1,
TGFB1, METRNL, TNFRSF14, APOBR, CXCL16, TNFRSF1A, RAB7B, CAPG, ITGAX, LAP3, EHD1, CD68, CYBB, ADORA2A, C1QA, TLR4, DRAM1, RIPK1, STX11, CD40, C5AR1, TICAM1, GAA, IRF1, CCRL2,
IER3, TLR8, CREG1, GBP2, PPP1R18, CHST15, C3AR1, TNFRSF1B, MOB3C, MGAT1, CEBPB, NUCB1, NFKB1, TNFAIP2, ADAM8, IFNGR2, SBNO2, IL10RA, TBXAS1, IL1B, LILRB2, CTSB, AP5B1, PLAUR, ZNFX1
